negative regulation of telomere maintenance in response to DNA damage
Bos taurus, Gene Ontology annotations

Any process that stops, prevents or reduces the frequency, rate or extent of telomere maintenance in response to DNA damage.

Identifier: GO:1904506
Synonyms: down regulation of DNA damage response, telomere maintenance; down regulation of telomere maintenance in response to DNA damage; down-regulation of DNA damage response, telomere maintenance; down-regulation of telomere maintenance in response to DNA damage; downregulation of DNA damage response, telomere maintenance; downregulation of telomere maintenance in response to DNA damage
Parent terms: is a negative regulation of telomere maintenance; is a negative regulation of response to stimulus; is a regulation of telomere maintenance in response to DNA damage
Regulates: negatively regulates telomere maintenance in response to DNA damage
Child terms with annotated genes: negative regulation of protection from non-homologous end joining at telomere (2)
Aspect: biological process
Evidence codes: IEA electronic annotation

Genes annotated directly (1):
- RTEL1 (regulator of telomere elongation helicase 1): involved in, IEA

Further genes annotated to more specific terms (2):
- ERCC4 (ERCC excision repair 4, endonuclease catalytic subunit)
- ERCC1 (ERCC excision repair 1, endonuclease non-catalytic subunit)
